# inner ear receptor stereocilium organization

Organism: Homo sapiens
Source: Harmonizome dataset GO Biological Process Annotations
Set type: biological process
Association: gene-biological process associations from curated gene annotations
Measurement: association by literature curation

A process that is carried out at the cellular level which results in the assembly, arrangement of constituent parts, or disassembly of a stereocilium. A stereocilium is an actin-based protrusion from the apical surface of inner ear receptor cells. (Gene Ontology, GO_0060122)

Genes (17):
CECR2 SOD1 CTHRC1 SEC24B VANGL2 SCRIB IFT88 MYO7A STRC ATP2B2 ADGRV1 WHRN CLRN1 FAT4 LHFPL5 GRXCR1 CLIC5

Link: http://amigo.geneontology.org/amigo/term/GO:0060122
